Organism: Mus musculus
Source: miEAA, miRTarBase mature

microRNAs (3):
- mmu-miR-466h-3p
- mmu-miR-342-3p
- mmu-miR-377-3p

microRNA set: Agpat4
